microRNA set: GO0060993 kidney morphogenesis
Species: Homo sapiens
Database: miEAA, miRWalk GO mature

microRNAs (20):
hsa-miR-129-2-3p, hsa-miR-129-5p, hsa-miR-132-3p, hsa-miR-138-5p, hsa-miR-151a-5p, hsa-miR-155-5p, hsa-miR-17-5p, hsa-miR-181a-5p, hsa-miR-191-5p, hsa-miR-192-5p, hsa-miR-204-5p, hsa-miR-21-5p, hsa-miR-215-5p, hsa-miR-25-3p, hsa-miR-30b-5p, hsa-miR-30c-5p, hsa-miR-335-5p, hsa-miR-340-5p, hsa-miR-375-3p, hsa-miR-98-5p
